Gene set: Intermittent Claudication
Species: Homo sapiens
Database: Enrichr library DisGeNET
Set type: genes associated with a disease
Resource: https://www.disgenet.org

Genes (28):
- ABCC6 (ATP binding cassette subfamily C member 6)
- ADRB2 (adrenoceptor beta 2)
- AGXT (alanine--glyoxylate aminotransferase)
- AGXT2 (alanine--glyoxylate aminotransferase 2)
- BAD (BCL2 associated agonist of cell death)
- BAK1 (BCL2 antagonist/killer 1)
- BAX (BCL2 associated X, apoptosis regulator)
- BBC3 (BCL2 binding component 3)
- C20orf181 (chromosome 20 putative open reading frame 181)
- CASP3 (caspase 3)
- CRP (C-reactive protein)
- EIF3E (eukaryotic translation initiation factor 3 subunit E)
- EPAS1 (endothelial PAS domain protein 1)
- FGF13 (fibroblast growth factor 13)
- FGF2 (fibroblast growth factor 2)
- HIF1A (hypoxia inducible factor 1 subunit alpha)
- IL6 (interleukin 6)
- KLRB1 (killer cell lectin like receptor B1)
- LMNA (lamin A/C)
- LPA (lipoprotein(a))
- MDM2 (MDM2 proto-oncogene)
- MTHFR (methylenetetrahydrofolate reductase)
- SERPINE1 (serpin family E member 1)
- SIRT2 (sirtuin 2)
- TNF (tumor necrosis factor)
- UGT1A1 (UDP glucuronosyltransferase family 1 member A1)
- VEGFA (vascular endothelial growth factor A)
- ZMPSTE24 (zinc metallopeptidase STE24)
